Organism: Mus musculus
Source: Enrichr library KOMP2 Mouse Phenotypes 2022
Set type: genes associated with a phenotype
Resource: https://www.mousephenotype.org/

Genes (23):
- Abhd5 (abhydrolase domain containing 5)
- Acsl4 (acyl-CoA synthetase long-chain family member 4)
- Cldn16 (claudin 16)
- Ctcf (CCCTC-binding factor)
- Dnase1l2 (deoxyribonuclease 1-like 2)
- Espn (espin)
- Gclc (glutamate-cysteine ligase, catalytic subunit)
- Gys2 (glycogen synthase 2)
- Kmt5b (lysine methyltransferase 5B)
- Lepr (leptin receptor)
- Lmnb1 (lamin B1)
- Lmnb2 (lamin B2)
- Ltbp1 (latent transforming growth factor beta binding protein 1)
- Miga2 (mitoguardin 2)
- Ptpn2 (protein tyrosine phosphatase, non-receptor type 2)
- Sar1b (secretion associated Ras related GTPase 1B)
- Sec24a (SEC24 homolog A, COPII coat complex component)
- Slc38a10 (solute carrier family 38, member 10)
- Slc5a2 (solute carrier family 5 (sodium/glucose cotransporter), member 2)
- Smc3 (structural maintenance of chromosomes 3)
- St18 (suppression of tumorigenicity 18)
- Stk32a (serine/threonine kinase 32A)
- Tpd52l2 (tumor protein D52-like 2)

Set: Lipid Deposition (MPATH:42)
